Organism: Homo sapiens
Source: Harmonizome dataset TargetScan Predicted Nonconserved microRNA Targets
Set type: microRNA
Association: target gene-microRNA associations predicted using nonconserved miRNA seed sequences
Measurement: association by computational motif search

Genes (755):
ITPR1, GSPT2, GTF2F2, PELI1, NMD3, CD5, PAPOLB, TCF21, RPTN, SPECC1, C20orf202, CREBBP, TYMS, CENPF, AGMAT, LIMK2, SQLE, GK5, THUMPD2, TARS2, FRK, GLI1, CLDN23, LOC100129636, COL6A5,
APOBEC4, CCNT1, ZNF33A, TIFA, PBK, UBE3A, HAPLN1, PCYOX1L, LAMA1, EBLN2, FPGT, TIPRL, RAB13, PTCHD4, DSCR4, SLC16A1, DLX4, TTLL2, H2BC5, OTX1, SLC39A10, TP53TG3C, TP53TG3B, ETV1, BTF3L4,
PWWP2A, STK3, SMPD3, SLC39A9, GLRA4, MICAL2, PRDM2, MMP16, IL5, HBP1, FBXL17, DGKG, SLC25A20, PDE12, FOS, DCDC2, RHD, MUC22, TCF24, OAZ1, COG8, TBX5, ZBTB37, PCDH17, UNG,
ANKRD6, ENDOD1, DIRAS3, GPR162, COQ10A, PAFAH1B2, IGLON5, EXO5, PPIL1, RNF145, BHLHE22, SPMIP9, SLC60A2, NRG1, PRKG2, ATF1, MAP3K5, ATP6V1C1, PLAAT5, CD300LG, PYCR2, DYNC1LI1, LHFPL6, TANC1, SOX4,
CC2D2A, EYS, LAMTOR1, MYO5A, CFAP65, STON1-GTF2A1L, ASB5, KHDC1, ADCY2, F8, PDF, ZNF33B, CDV3, ILF3, CHMP7, KHDC1L, LPAR1, ZNF80, JOSD1, DUSP1, SELENOV, TMX2, GLRA2, FEZ1, CD46,
SNX22, TSPAN7, TCEA1, CSF2RA, IFIT5, CA10, SELL, MAP7D1, KLHL15, GCNT3, SH3KBP1, MTARC1, JDP2, TSEN2, EMCN, DGKB, BMPR1A, MCHR2, ADAMTS17, ARSJ, POGLUT3, CRELD1, PDZD4, CLDN14, CASP7,
MPC2, SLC37A3, RNLS, ICE1, CREG1, LRRC18, POU6F1, SYNPO, ABL2, CSRNP1, EMX1, STXBP3, SAA2, C7, GCNA, OXR1, FTO, NRP2, PLCE1, ARHGEF39, ZDHHC5, WFIKKN2, KLHL34, ZNF112, PIWIL3,
SLC35G3, UPRT, PRKAG2, ZNF629, SDHC, SCN3A, C19orf18, EPAS1, THY1, SH3TC2, CEP20, DRAM1, ZNF737, ZWINT, ATG13, PMCH, TSPYL1, ERC2, SH3GL2, TGFBR1, MAP4, MAPK6, PLXNA2, TLE3, TCIM,
ATP8B1, CDK12, ZNF764, PTK2, CNPPD1, EZH1, SRRM4, XKR5, PRSS45P, GNAL, RIMBP3, COASY, RIMBP3C, RIMBP3B, ZBTB21, CFAP157, C5orf24, RAPGEF6, FAM114A2, SMG7, SLC44A1, ZFYVE26, TREML2, SLC19A3, ZBTB41,
CLASP2, OPRM1, VAMP3, ARSB, TSC22D3, ALDOB, TRA2B, TOX, NAGS, RNF144B, ARHGEF25, ARNT, GFOD2, ZNF41, GCC1, SMIM5, PLD5, PNPLA8, DENND1B, CCDC186, C5orf52, DNMT3A, LRP1B, KCNK1, EXTL2,
TRIOBP, ASAP2, OR13A1, FGG, TXNL4B, GPR62, CXCR2, ST6GALNAC6, SEMA4G, ALDH3A2, CMTM6, FAM43B, PLCL2, ZNF501, CXCL13, ALDH7A1, SEC22A, TANGO6, MAGOHB, DARS2, NDRG1, KIF3B, PLXNB2, DOC2A, TMEM43,
CYP27C1, SLC35A5, ZNF485, RAG1, JPT2, OSBPL11, MVB12B, HMG20B, CT45A3, SOWAHC, PTTG1IP, CT45A1, CT45A2, CT45A6, MEGF11, UBXN4, ARRDC2, STAT2, SCARA5, C15orf62, LSMEM1, KLK15, LOC100130357, ZNF618, GADD45B,
CT45A5, TBL2, C1orf115, CCND2, SACK1A, DCAF8L1, NUTM2D, NUTM2G, SLC38A10, ATXN1, GPER1, GSTCD, SLC24A1, MAGEA5P, EEIG2, BORCS7, OR2H2, PGAM4, PKP3, L1CAM, OTOGL, NPR1, CHAC1, SNTA1, SV2B,
ZNF396, LOC100533997, FOSB, SOX8, LCE5A, LY86, DAAM2, SIGLEC1, ADRB1, OR8J1, CITED4, EGLN2, KCNK10, TNR, MYRIP, C1orf74, DPPA2, NFIC, SLC28A3, NRN1, NOTCH2NLA, ATP2B3, NOM1, C3orf80, APOOL,
NOS1AP, PGAM1, RAF1, DICER1, PARP9, ZNF202, MELTF, AANAT, ZNF684, VMA22, EIF2B2, FASTKD5, BTBD7, BRCC3, C11orf24, MPRIP, SNRPE, TEDDM1, SYNPR, ANAPC11, KPNB1, SLC38A3, THBD, CPN2, ARHGAP23,
EBF3, CNKSR2, VARS2, FAIM2, KBTBD4, SYNGR1, DRD1, ODR4, ANKS4B, LRRC32, UBAC2, TTYH2, GRK1, ZNF367, SLC17A4, APPL1, COCH, ITLN2, CIP2A, PTPN18, USH2A, IGFBP4, IGDCC3, ZSCAN2, ZFAND1,
ZBP1, KAZN, GTPBP10, BPY2C, IYD, ZNF398, RNF103, BPY2B, ITPKB, GLE1, TNFSF11, PDGFC, DNAJC30, CYP3A7, SPRED1, PDZD7, ZFP90, KCNH2, CAMK2N1, TSGA13, BMP8A, ACSM2B, NFATC1, PNMA5, CDC14B,
MTMR10, LANCL2, UQCR11, SSMEM1, STRA6, IL38, GREM1, MBD2, ENPP4, SPTSSA, NHLRC3, DTX3, BPY2, DNAJC6, ATP11AUN, YIPF6, ZNF74, PELI2, PRRG4, EVI5, WDR33, HDAC8, ZFYVE27, CLSPN, CREBZF,
LPXN, C2orf69, C9orf40, PSME3, ELOVL6, SLC24A2, ZNF420, FAM199X, FAM81A, BACE1, CCR2, FCAR, PPP3R1, ERICH5, RNF182, POLDIP3, SYN2, DRC4, PIK3R3, SOX2, ERCC3, ZZEF1, DYRK1A, LRRIQ3, SNX31,
ERVFRD-1, PPARGC1B, UBE3D, KLF11, C11orf16, CXCL16, PNPLA1, PTPN1, TRAF5, CACNB4, OR6A2, STX6, ZSCAN26, HLA-DOA, SGO2, ERP44, TP53INP2, TMPRSS4, KDM5A, LVRN, TRIM7, RSPH1, DUSP5, DDO, EEPD1,
PXN, MAP1A, ATP6V1G2, KRT34, SORD, LARGE1, CRIPAK, HSF5, ZNF26, IFRD2, HASPIN, ZNF347, GPR63, TAF9B, TPMT, ZG16, NUP98, TRARG1, CERS2, ZNF346, OXSR1, VAT1, TACSTD2, S1PR1, CDK6,
SMIM21, DTX4, CTDSPL2, MKRN1, SLC7A11, ZFX, PBOV1, HNF1B, CD86, SAMD8, SUPT4H1, CCDC69, IL22RA2, ITGB8, ZNF276, ACSM2A, GLYAT, ZNF182, VAMP1, CDCA5, ABHD16A, MAPT, SCD5, MUC17, MAGI2,
UBE2D1, CDIN1, FOXK1, GSTZ1, OR2H1, GEMIN5, SZT2, IRF2, TTLL5, MEST, TIMMDC1, DMD, ZSWIM4, ZFAND6, MMAA, TAPT1, B4GALNT1, KHSRP, SPIN3, ANO5, SLITRK2, MARCHF5, DBNDD2, CSGALNACT1, VMA12,
PROM2, LRCH1, RPAIN, LILRB2, NKAPL, C1orf56, SULT1B1, SMLR1, COG4, BTBD9, ILDR2, TEKT2, SINHCAF, USP9X, HCFC1, PTPN20, TMEM202, ADCY6, SLC71A1, ADORA1, F2RL3, SIRPA, KCNT1, TNFRSF13B, SHISA7,
TRAF4, MIPOL1, BTN1A1, SYNGR3, HMG20A, GZF1, TCP11L1, TXK, LINC02694, TTLL4, GRIA2, SSU72, NT5DC3, AP3S1, MMS22L, GALP, POTEF, CYP19A1, PRMT8, LOC253044, GFOD1, AVPI1, MZT1, ZNF18, GAB3,
DGAT2L6, ICOS, MUC20, NCF4, OR4N4, CLCN4, RAMP3, LTB4R, TFDP2, RNF135, KCNB1, MTR, POLH, CFAP44, TNFRSF12A, FSTL4, IGSF5, ANKRD18A, ZNF274, KCNK13, CCBE1, PHB2, CRLS1, IL17F, AHRR,
BIRC6, YPEL5, TAX1BP1, WNT10A, ATP8B3, CWC15, ADH6, NALF2, RRP1B, DPYSL2, CLDN19, INTS3, TRIM39, SFXN3, GALNT2, PLS3, PECAM1, ILRUN, PABPN1, ZNF551, DUSP4, TNS3, B3GNT5, WFDC2, PCLO,
GPR161, SLC6A8, TRIM29, ARHGAP26, FAM234B, GRHL2, CSRP1, BCL2L2-PABPN1, KLK10, KLF15, UCK1, TMA7, IREB2, KLF8, TVP23C, SYNM, RIOX2, TMEM92, FBXO40, SCMH1, ANGEL1, ZFP28, TMEM237, WBP2NL, CUL4B,
TMED7-TICAM2, NFYA, GPR4, CCDC6, DNAJC10, HNF4A, TENM2, OPN1MW, ASTN2, OCRL, LYSMD1, NPY2R, KLHL8, STYK1, TENT4A, IL4R, SRD5A3, IFT27, TMC5, SLFN13, FGF9, UBR5, ADAMTS1, NOL6, NPM3,
VEZF1, TACR1, KAT6A, ZC3H8, CTXN3, ALS2CL, KHNYN, SLC35G1, TICAM2, ZFYVE16, CRISP1, DOCK8, RWDD1, PRELID3A, DYRK2, SLFN11, DES, METTL15, SLC9C2, ARHGEF10, EDA2R, USB1, ST7L, SEC22C, SARM1,
ZMYM4, CNTLN, IL17A, ESRRB, FBXO45

Gene set: hsa-miR-4279
Link: http://www.targetscan.org/cgi-bin/targetscan/vert_70/targetscan.cgi?mirg=hsa-miR-4279
